Gene list: L1 lethal WBPhenotype:0000117
Species: Caenorhabditis elegans
Database: WormEnrichr library RNAi Phenotypes WormBase 2018
Set type: genes associated with a phenotype

Genes (16):
elac-2 htz-1 lgg-2 mys-1 Y48G8AL.15 cgt-3 pop-1 eif-4A3 hut-1 ssl-1 set-23 eif-2alpha lgg-1 Y65B4BL.6 cgt-1 pqn-83
